(+)-NIGULDIPINE
Homo sapiens, DSigDB

Evidence: PubChem bioassay activity

Targets (6):
- MAPT (microtubule associated protein tau)
- CYP2C19 (cytochrome P450 family 2 subfamily C member 19): Potency 5.0119 uM
- CYP2C9 (cytochrome P450 family 2 subfamily C member 9): Potency 0.7943 uM; Potency 5.0119 uM
- CYP2D6 (cytochrome P450 family 2 subfamily D member 6 (gene/pseudogene)): Potency 1.5849 uM
- TDP1 (tyrosyl-DNA phosphodiesterase 1): Potency 11.8856 uM; Potency 13.3359 uM
- TP53 (tumor protein p53): Potency 15.8489 uM; Potency 25.1189 uM; Potency 31.6228 uM
